Achondrogenesis
Homo sapiens, Enrichr library Rare Diseases AutoRIF ARCHS4 Predictions

Set type: genes associated with a disease
Resource: https://amp.pharm.mssm.edu/geneshot/

Genes (200):
CFHR5 UGT2B4 SAA4 GLYCTK F11 FGA COL6A1 SERPINA3 C2 CPB2 LAMC1 MTND4P20 SLC38A3 TF ABCG8 SEMA4G C4A ANG HP UGT1A4 APOC4-APOC2 KNG1 C9 SLC39A14 SLCO1B1
TAT SLC2A2 CYP4A22 NR1I2 HAO2 HPD ALDH4A1 POR EMILIN1 NUCB1 ARG1 HPX INHBC DPYS RP4-608O15.3 OAF APOH SERPINA11 ACOT12 AGT F7 CFHR2 ITIH4 SERPINF2 FCN2
EPHX1 ADH1C OTC G6PC1 CP SLC25A47 LAMB2 PON1 AKR1C4 PROS1 A2M BAAT GNMT C3P1 PGLYRP2 ATRN COL6A2 AFM MST1P2 C8A CFHR4 C1RL CYP2D6 H6PD SERPINA1
SLC12A4 SERPINA5 PDGFRB ACOX2 SERPIND1 FMO3 VTN APOA5 CYP4A11 C6 SLC22A1 TIMP2 CYP2C9 RRBP1 C5 LRP1 GYS2 ITIH3 COL16A1 MAT1A CFI UGT2B7 C4B_2 FABP1 SERPINF1
A1CF FMO5 HPR AGXT ADH1A C1R C4B RP5-966M1.6 ANGPTL3 SH3PXD2A CYP2E1 FGG C3 SEC16B COL18A1 PCOLCE CFB PRODH2 HDLBP BHMT2 C1S ITIH1 MXRA8 APOC2 ACSM5
CYP8B1 HGFAC HNF4A UROC1 SERPING1 TDO2 F13B F2 PLGLB2 CFH GJB1 FSTL1 GCKR UGT2B10 PCK1 COL5A1 SNX33 NR1H4 SERPINC1 CDC42EP1 ITIH2 F5 HPN C2orf72 CFHR3
ORM2 FGB CDC42BPB NID1 APCS FGL1 ENTPD5 ADH4 CFHR1 ASGR1 ORM1 MST1 AOX1 FKBP10 MLXIPL VASN PLG HAO1 FTCD C4BPA APOF LPA F9 ADAMTS2 NDST1
ADGRA2 SLC22A7 CYP2C8 PAH C8B MBL2 F12 ABCB11 HGD MRC2 APOC3 ALB PROC PXDC1 PLOD1 ASGR2 SERPINA4 EFEMP2 ADH1B HSD17B6 AMBP SERPINA7 ADH6 TNS2 ABCB4
